ZNF683 (zinc finger protein 683)
Homo sapiens, ChEA3 tissue library, osteoblast

Content: genes co-expressed with the factor in samples of this tissue

Co-expressed genes (300):
KLF2P4, A1BG, EBPL, MED15P9, FLYWCH2, TPGS1, NME3, EVA1B, FAAP20, SPSB3, TMEM216, NPW, ZNF524, PGLS, AC018755.16, DUSP23, HSD11B1L, HSD17B11, KRT10, ADAMTS7P4, MPLKIP, NOP53, SCNN1A, C8orf82, C15orf61,
FBXL15, DPPA4, NCR3, SNHG32, MEF2B, ANAPC16, RPS28, ZNF580, ZNF428, ZNF771, APOE, TCEAL4, AC005281.1, RPS8, RHOD, ANTKMT, TRAPPC5, PHYHD1, MED28, AKIP1, CTD-2192J16.22, C22orf39, PSPN, FAR2P1, CAMLG,
SP8, OXLD1, GPX1, YIPF4, DEAF1, ZNF688, TMEM42, ECI1, RP9P, SNX22, SERF2, CCDC69, ZEB1, RPL13P2, H2AJ, PANK2, GYPC, RGS14, RPS9, CCNB1IP1, NICOL1, CZIB, ZFAND1, RPL13P12, TPT1,
POTEI, RPS26, RPL17, ZNF358, CST3, C1orf167, CERS4, RPL36A, C1orf122, MRPL34, TAF8, YBX3, FRAT2, RPL21, MOB2, TCEAL1, SIAE, IL1R2, CMBL, SPATA31A7, ABHD8, PPP1R35, TSLIG3C, TLE2, CICP27,
MAGEA9B, JTB, H2BC5, DNAJC4, RPS15, SSR4, ZNF205, ICAM4, ZNF843, KLF2P1, POTEF, YPEL3, AB019441.29, FKBP5, WDR83, ACYP2, SCN7A, RPS19, MZT2B, PEX16, RP13-198D9.4, RPS2, MRPL41, CYBA, GPM6A,
ATG10, FAR2P4, SMIM20, HMGB1P39, C12orf57, RPL27A, RPL13A, IFT20, PABPN1, KIN, COA5, ZNF581, TCEAL3, GPX4, SERF1B, JOSD2, STKLD1, CDH17, RPL18A, ABCG8, TIMMDC1, MTLN, LETMD1, RGMA, SLC71A3P,
RPL23, PSMB10, TEX29, CTU1, PNKD, ZNF768, ATP5F1D, WDR64, RP11-130L8.3, MGST2, APBA3, AGBL2, SCAND1, RRAS, MZT2A, ALKBH7, KRTCAP2, SCRT2, SLC36A3, TMEM258, NDUFAF8, RINL, CYB5A, ROR2, UBXN2A,
H2BC12L, UQCR11, MED11, LRG1, H2BC12, PDZD2, RP11-159H20.3, MPND, ING5, MYO1F, CATIP, EEF1D, DMAC2L, TRAPPC6A, PAPLN, CRTAP, RASL10B, RP11-362F19.2, COA8, RPL37A, PTCRA, MAP1LC3A, PSMG4, LKAAEAR1, STK16,
MMP23A, BBLN, RPL12, MPST, HS3ST4, POLD4, NTHL1, RPL13, KANK3, KBTBD12, DUSP28, ZNHIT1, RPL37, SEC11A, ADPRM, USE1, COMMD6, RPL38, TRAF4, RPL34, ACER1, SH2D3A, ZNF707, WRAP73, PRAM1,
U2AF1, ABHD1, REX1BD, NDUFA3, C4B, CIMIP5, CCDC28B, CSKMT, PDCD2, PDCD6IPP2, TEX13A, RD3, ABHD14A, BOD1, DNAAF1, C9orf85, H2AC25, MSRB2, DPM3, BRDT, RPS17, ZFHX3, RPLP1, RP11-820K3.3, SEPTIN1,
UBXN1, STX10, RPS2P5, TMEM238, TSR3, MGAM2, AC245100.1, CARD19, HSCB, TMEM160, AC109486.1, FMC1, MARCHF2, PYCARD, RPS25, GNB5, BEX3, RPL15, NFKBIL1, NDRG2, PTPMT1, HCFC1R1, RPL31, KLK11, CHCHD7,
BAX, HIF3A, C15orf40, POLR2L, TMEM78, RPL41, REPS2, ZNF157, GABRG3, MRPL32, TMEM219, RPS20, NENF, RPS27L, LAMTOR2, PEAK3, GTF2IRD2P1, PRSS27, BCAS4, BLOC1S4, TLCD2, TNFRSF6B, BBC3, ISYNA1, MCRIP2
